AGCCCUU
Rattus norvegicus, miEAA, miRBase Seed family mature

microRNAs (2):
- rno-miR-129-1-3p
- rno-miR-129-2-3p
